# ztf-11 (Zinc finger protein ztf-11)

Organism: Caenorhabditis elegans
Source: GTRD 18.06
Method: at least one ChIP-seq meta-cluster of the factor in the promoter, -1000 to +100 bp from the transcription start site

Bound genes (461):
cpf-2 ppcd-1 cox-6A F35D11.4 T13C5.6 ecps-1 col-71 Y39B6A.43 cpn-3 F10E9.5 F38E11.10 sto-4 Y39E4B.6 K11H12.8 smg-2 C56A3.5 lin-9 his-3 tim-1 C06A1.9 F08G2.13 cept-2 cki-2 R10E11.10 dnj-19
hach-1 wbp-4 spe-48 thoc-5 rpl-3 F59C6.19 F31F7.5 rpl-15 wshc-4 eif-3.C sup-35 math-33 C26B2.7 C51F7.3 C53C7.t2 Y62E10A.20 Y62F5A.12 prp-19 F25H9.7 F26G1.1 egg-5 F32D8.14 T03F7.14 Y24D9A.9 F01G4.6
T02E1.2 T24B8.22 his-37 nhl-2 nosr-1 nmad-1 ndua-2 fbxb-58 intk-1 F39G3.3 dnj-28 his-32 F52D10.7 his-24 Y116A8C.9 coa-3 pola-1 iff-2 spd-1 npp-6 F56B3.11 hsp-3 cct-7 W06B11.7 F25H2.15
rnf-121 B0464.6 DL2.2 ekl-4 mdt-19 F32E10.10 gei-6 dnsn-1 glit-1 C17C3.22 exoc-7 sas-4 nasp-2 idhg-1 piit-1 ntl-2.1 rpl-35 F13A7.14 T05A6.13 F36H1.17 rpl-18A C56A3.4 set-21 egl-30 ears-2
lem-2 Y47D3A.1 M163.19 dhs-1 B0464.9 C34C12.9 cyn-10 sec-61.B C16C10.4 puf-9 F22F1.t7 F56F3.10 T02E1.9 sluh-7 linc-78 K01G5.10 vps-51 mrps-35 W03C9.5 Y24D9A.10 C51F7.4 T27A8.8 hmg-6 tasp-1 haf-6
F47F6.13 apb-1 W01D2.9 K05C4.2 C47E8.4 sws-1 W01D2.7 K11H3.9 F29A7.3 eas-1 F52D10.9 mib-1 pfd-1 ceh-38 uncp-18 T10B5.4 nspc-17 C17C3.23 cyc-2.1 ZC506.1 rpl-12 arf-6 rpl-41.2 mig-5 Y39A1A.10
wip-1 R144.16 ins-39 W01D2.3 lron-10 cox-5B F59C6.15 mog-4 F47G4.9 Y22D7AL.10 Y71F9AL.21 enu-3.1 F48A11.4 dnj-29 F39B2.14 C25A1.1 K11H12.12 cdk-9 sup-5 drr-2 Y38F2AR.16 his-63 efhd-1 rbd-1 mtss-1
npp-8 ZK643.9 F10E9.4 21ur-13751 F10E9.7 W05B2.8 E02H1.1 lin-35 C24H12.4 K11H12.13 ptrn-1 mdt-9 C50B6.3 F31F7.6 ttc-7 T07F10.3 alg-2 W02H5.17 Y87G2A.18 mppb-1 gfm-1 21ur-13616 his-6 uba-5 C53C7.t1
cpsf-1 ZK994.7 K11G9.9 DL2.1 Y38C1AA.16 cct-1 cyn-4 sco-1 T06C12.16 cox-6B H41C03.3 F32D8.5 F01D4.5 his-59 K11H3.t2 rps-15 hsp-60 F29A7.6 C54C6.9 hxk-2 Y71H2AM.20 R12E2.18 his-67 unc-85 ash-2
tub-2 ahsa-1 mrck-1 smc-3 tag-340 Y53F4B.47 21ur-5629 cdc-48.1 hsr-9 Y43F8C.22 Y75B8A.31 alg-5 cct-8 otub-2 tmem-107 Y41D4B.4 K05C4.7 C18A11.13 mir-51 W03G11.t1 F56F3.11 his-64 Y55F3AR.2 clec-53 rpa-2
rps-28 Y37A1B.337 larp-1 C04A11.t1 sre-23 tufm-2 VC5.2 gtsf-1 sls-2.1 F10E9.11 icd-2 sec-15 atad-3 F59C6.18 K11H3.11 F57B10.17 21ur-11151 ska-3 mir-52 W03C9.9 nhr-47 Y49F6B.8 mig-22 spd-5 malt-1
sre-1 F54E7.10 erfa-3 usp-4 rsl-24D1 C45G9.11 F54D8.7 gly-5 tag-124 rict-1 cbp-1 tos-1 W09B6.4 smrd-1 mtcu-2 F26E4.14 sls-2.2 nduc-2 exos-9 atx-2 cyn-5 Y71H9A.9 K08F11.7 W02H5.2 eelo-2
supr-1 krr-1 srpr-2.2 hsp-110 C37A2.t1 rps-3A Y37A1B.333 mir-354 T27A3.9 Y37A1B.332 tre-1 C24G6.10 sls-2.8 W04C9.4 nrde-2 sec-61.G rpn-3 C08F8.13 pqbp-1.2 cmtr-1 rps-12 ddp-1 F47G6.t1 phka-1 myrf-1
ari-1.4 cox-5A C01G10.7 his-4 T28F4.1 F52D10.12 F54C9.12 rpr-1 swsn-3 his-5 pph-4.1 plrg-1 C42D8.t1 pfd-5 rps-19 lcmt-1 R148.3 pro-1 akap-17A rae-1 mlcd-1 rps-20 C14F11.14 F29C4.12 Y87G2A.1
trap-3 scc-2 W02H5.11 T05A6.16 F52H2.13 bop-1 his-60 C07H6.9 ced-5 his-62 F08G2.5 C45G9.2 C24G6.12 T09F3.4 mrps-28 algn-14 lig-4 B0495.9 C49A9.10 Y17G9B.5 ssup-72 cnk-1 F32D8.13 fld-1 M02B7.2
lin-54 mrpl-18 Y49F6B.2 gly-9 hsp-90 rps-26 rpl-37A W03H9.2 F26F4.14 K12H4.5 spgt-1 spcs-2 21ur-14806 ech-5 T03F7.8 F56G4.6 F54C9.14 his-68 ZK994.t2 AH9.7 lrpr-1 ifet-1 C07H6.2 rpl-7A K07D4.2
F54E7.11 btf-1 eel-1 F38E11.9 ftt-2 Y34D9A.3 mex-1 dnj-14 ccdc-47 T05A6.19 ZK265.10 sap-140 wrm-1 C30C11.14 K11G9.7 F09E5.9 smu-2 tag-72 T07D3.12 rpl-11.2 hpr-9 dad-1 F36A2.9 T10B5.13 T23F6.3
K10D2.5 C28G1.t1 Y75B8A.23 T27A3.12 hsp-1 F26E4.16 W06B11.9 F36A2.7 C42D8.14 sas-5 R166.2 serp-1.1 rab-7 B0523.6 Y37A1B.336 F29C4.t1 C28G1.2 sls-2.4 copz-1 Y48A6C.4 C28G1.9 21ur-10291 R12C12.8 rps-24 emb-1
his-61 set-16 vig-1 his-31 ekl-6 pinn-1 zipt-9 mrg-1 mys-1 B0285.3 Y38F2AR.14
